PMC2911501__F2
Homo sapiens, Harmonizome dataset PFOCR Pathway Figure Associations 2023

gp130-dependent cytokines promote axon regeneration and SOCS3 act as a critical negative regulator of the signaling pathway (Pathway Figure Optical Character Recognition, )

Study: PMC2911501
Link: https://pfocr.wikipathways.org/figures/PMC2911501__F2.html
Set type: pathway

Genes (7):
- CNTF (ciliary neurotrophic factor)
- STAT3 (signal transducer and activator of transcription 3)
- IRS1 (insulin receptor substrate 1)
- LIF (LIF interleukin 6 family cytokine)
- SOCS3 (suppressor of cytokine signaling 3)
- JAK2 (Janus kinase 2)
- IL6 (interleukin 6)
